Organism: Danio rerio
Source: FishEnrichr library Anatomy GeneRIF
Set type: genes linked to the term through PubMed papers that mention both

Genes (18):
- zic1 (zic family member 1 (odd-paired homolog, Drosophila))
- foxp2 (forkhead box P2)
- rax (retina and anterior neural fold homeobox)
- sfrp1a (secreted frizzled-related protein 1a)
- cyp26c1 (cytochrome P450 family 26 subfamily C member 1)
- cxcl12a (C-X-C motif chemokine ligand 12a)
- olig2 (oligodendrocyte lineage transcription factor 2)
- anos1a (anosmin 1a)
- boc (BOC cell adhesion associated, oncogene regulated)
- 192346
- cxcr4b (C-X-C motif chemokine receptor 4b)
- pcdh19 (protocadherin 19)
- nr2e3 (nuclear receptor subfamily 2, group E, member 3)
- ar (androgen receptor)
- six3b (SIX homeobox 3b)
- lmo4b (LIM domain only 4b)
- cdo1 (cysteine dioxygenase, type I)
- nr2e1 (nuclear receptor subfamily 2, group E, member 1)

Gene set: presumptive telencephalon
